Organism: Homo sapiens
Source: CellMarker 2.0
Tissue: Breast
Condition: normal

Marker genes (5):
- CD14 (CD14 molecule): experiment (PMID 33950524, 35325594)
- CD68 (CD68 molecule): experiment (PMID 31061067, 33950524, 34712237, 35325594)
- CSF1R (colony stimulating factor 1 receptor): experiment (PMID 35325594)
- ITGAM (integrin subunit alpha M): experiment (PMID 33950524)
- ITGAX (integrin subunit alpha X): experiment (PMID 33950524)

Cell type: Macrophage, Breast
Cell Ontology: CL:0000235
Papers: The Immune Microenvironment in Hormone Receptor-Positive Breast Cancer Before and After Preoperative Chemotherapy. Clinical cancer research : an official journal of the American Association for 2019 (PMID 31061067) | A single-cell RNA expression atlas of normal, preneoplastic and tumorigenic states in the human breast. The EMBO journal 2021 (PMID 33950524) | Identification of Cell Surface Molecules That Determine the Macrophage Activation Threshold Associated With an Early Stage of Malignant Transformation. Frontiers in immunology 2021 (PMID 34712237) | Tissue-resident FOLR2 + macrophages associate with CD8 + T cell infiltration in human breast cancer. Cell 2022 (PMID 35325594)
